hypomyelinating leukodystrophy 12
Rattus norvegicus, Alliance of Genome Resources disease annotations

A hypomyelinating leukodystrophy characterized by autosomal recessive inheritance of severely delayed or even lack of psychomotor development that becomes apparent in the first months of life, acquired microcephaly and delayed myelination that has material basis in homozygous mutation in the VPS11 gene on chromosome 11q23.

Identifier: DOID:0060796
Synonyms: HLD12; neuroaxonal dystrophy, VPS11-related
Parent terms: is a autosomal recessive disease; is a hypomyelinating leukodystrophy
Evidence codes: IEA electronic annotation

Associated genes (1):
- Vps11 (VPS11 core subunit of CORVET and HOPS complexes): implicated via orthology, IEA based on PEP5 (Sce), VPS11 (Hsa), vps11 (Dre)
